# Signaling events mediated by HDAC Class III

Organism: Mus musculus
Source: NCI-Nature Pathway Interaction Database, Enrichment Map gene sets
Note: members projected from human orthologs

Genes (25):
Acss1, Acss2, Bax, Cdkn1a, Crebbp, Ep300, Fhl2, Foxo1, Foxo3, Foxo4, H1f4, Hdac4, Hoxa10, Kat2b, Mef2d, Myod1, Ppargc1a, Sirt1, Sirt2, Sirt3, Sirt7, Trp53, Tuba1b, Tubb2a, Xrcc6
